# Sprengel deformity

Organism: Homo sapiens
Source: Enrichr library Rare Diseases AutoRIF ARCHS4 Predictions
Set type: genes associated with a disease
Resource: https://amp.pharm.mssm.edu/geneshot/

Genes (200):
ANGPTL3, HYAL1, CYP2C8, GJB1, CYP4A22, ACSM5, FGB, ABCG8, APOH, ANGPTL8, CFHR1, SLC25A47, ADH1C, CFHR5, SERPINC1, CPN1, KNG1, C8A, GLYCTK, UGT2B4, ENTPD5, C3P1, ITIH2, CFHR4, MST1P2,
PON1, SLC13A5, MLXIPL, MST1, RNF128, HAO1, C2, AOX1, C4B_2, SLC17A2, FGL1, ORM2, NR0B2, CYP4A11, RP11-404G16.2, PROS1, CP, ASGR2, RP5-966M1.6, C4A, SLC38A3, PC, HGFAC, ADH6, TDO2,
SEC16B, HPD, ASGR1, RP4-608O15.3, MAT1A, INHBC, CFI, SERPINA5, APOC1, SERPINA7, ABCC6, IGFBP1, ALB, SERPINA11, F7, F2, A1CF, FGA, TF, F5, ADH4, F10, CYP2E1, C9, GYS2,
ITIH4, RRBP1, RP11-407N17.3, ACOX2, ABCB4, GCKR, SERPIND1, ANG, FMO3, APOA2, UGT2B10, CYP8B1, APOB, ADH1A, MTND4P20, AMBP, F11, UGT2B27P, HSD17B6, SMLR1, ARG1, C2orf72, FGG, TFR2, BAAT,
AKR1C4, PAH, ITIH1, APOC3, GPC3, DPYS, SERPINA3, GC, RAB17, FABP1, VTN, FMO5, HNF4A, ITIH3, C3, SAA4, TMEM37, UGT2B7, BHMT2, EHHADH, ACSM2B, SERPINA4, PCK2, CFH, CYP4F2,
PCK1, HRG, SLCO1B1, OTC, C8B, FTCD, CFHR2, G6PC1, RBP4, HP, PLGLB2, HNMT, CYP2D6, ATRN, CES1, APOM, RGN, TMPRSS6, PLG, NR1I2, MBL2, CPB2, NR1H4, UROC1, APOC2,
ABCG5, C4B, AGXT2, A2M, HGD, AHSG, POR, CFB, SERPINF2, APOA5, APCS, SERPINA1, HAO2, SLC22A7, SLC2A2, BPIFB2, HPN, C5, AFM, SLC39A14, SERPINF1, RP11-903H12.5, AGXT, SELENOP, SEMA4G,
SERPINA10, TM4SF5, ORM1, APOC4-APOC2, F9, PRODH2, CYP2C9, PIPOX, EPHX1, ALDH4A1, C4BPA, APOF, ABCB11, CFHR3, AGT, F13B, HPR, SLC22A1, HPX, C1S, ABCC2, UGT1A4, ADH1B, TAT, PROC
